Organism: Homo sapiens
Source: Harmonizome dataset Pathway Commons Protein-Protein Interactions
Set type: interacting protein
Association: protein-protein associations from low-throughput or high-throughput protein-protein interaction data
Measurement: association by data aggregation

Genes (8):
- APP (amyloid beta precursor protein)
- CEP19 (centrosomal protein 19)
- ELAVL1 (ELAV like RNA binding protein 1)
- EPHA8 (EPH receptor A8)
- KEAP1 (kelch like ECH associated protein 1)
- NEDD8 (NEDD8 ubiquitin like modifier)
- SUMO1 (small ubiquitin like modifier 1)
- UBC (ubiquitin C)

Gene list: AK4
adenylate kinase 4. This gene encodes a member of the adenylate kinase family of enzymes. The encoded protein is localized to the mitochondrial matrix. Adenylate kinases regulate the adenine and guanine nucleotide compositions within a cell by catalyzing the reversible transfer of phosphate group among these nucleotides. Five isozymes of adenylate kinase have been identified in vertebrates. Expression of these isozymes is tissue-specific and developmentally regulated. A pseudogene for this gene has been located on chromosome 17. Three transcript variants encoding the same protein have been identified for this gene. Sequence alignment suggests that the gene defined by NM_013410, NM_203464, and NM_001005353 is located on chromosome 1. [provided by RefSeq, Jul 2008] (NCBI Entrez Gene Database, 205)
Link: http://www.ncbi.nlm.nih.gov/gene/205
